Organism: Gallus gallus
Source: Gene Ontology annotations
Aspect: biological process
Evidence codes: IEA electronic annotation

Genes annotated directly (1):
- ALDH18A1 (aldehyde dehydrogenase 18 family member A1): involved in, IEA

Further genes annotated to more specific terms (36):
- AGXT (alanine-glyoxylate aminotransferase)
- AGXT2 (alanine--glyoxylate aminotransferase 2)
- ASL (argininosuccinate lyase)
- ASL1 (argininosuccinate lyase 1)
- ASNS (asparagine synthetase (glutamine-hydrolyzing))
- ASPA (aspartoacylase)
- ASS1 (argininosuccinate synthase 1)
- BHMT2 (betaine--homocysteine S-methyltransferase 2)
- CARNS1 (carnosine synthase 1)
- CBS (cystathionine beta-synthase)
- CTH (cystathionine gamma-lyase)
- CYLY (cysteine lyase)
- FOLH1 (folate hydrolase 1)
- GAD1 (glutamate decarboxylase 1)
- GAD2 (glutamate decarboxylase 2)
- GLS2 (glutaminase 2)
- GLUL (glutamate-ammonia ligase)
- GOT1 (glutamic-oxaloacetic transaminase 1)
- GOT2 (glutamic-oxaloacetic transaminase 2)
- GPT2 (glutamic--pyruvic transaminase 2)
- GSL (glutamine synthetase-like)
- LOC101747660 (uncharacterized LOC101747660)
- MTR (5-methyltetrahydrofolate-homocysteine methyltransferase)
- MTRR (5-methyltetrahydrofolate-homocysteine methyltransferase reductase)
- OTC (ornithine carbamoyltransferase)
- PAH (phenylalanine hydroxylase)
- PHGDH (phosphoglycerate dehydrogenase)
- PSAT1 (phosphoserine aminotransferase 1)
- PSPH (phosphoserine phosphatase)
- PYCR1 (pyrroline-5-carboxylate reductase 1)
- PYCR3 (pyrroline-5-carboxylate reductase 3)
- SEPHS1 (selenophosphate synthetase 1)
- SEPHS3 (selenophosphate synthetase 3)
- SHMT1 (serine hydroxymethyltransferase 1)
- SRR (serine racemase)
- UPB1 (beta-ureidopropionase 1)

GO term: amino acid biosynthetic process
The chemical reactions and pathways resulting in the formation of amino acids, organic acids containing one or more amino substituents.
Identifier: GO:0008652
Synonyms: amino acid anabolism; amino acid biosynthesis; amino acid formation; amino acid synthesis; cellular amino acid biosynthetic process
Parent terms: is a amino acid metabolic process; is a biosynthetic process
Child terms with annotated genes: alanine biosynthetic process (1); aspartate family amino acid biosynthetic process (7); serine family amino acid biosynthetic process (10); pyruvate family amino acid biosynthetic process (1); glutamate family amino acid biosynthetic process (11); GABA biosynthetic process (2); L-selenocysteine biosynthetic process (2); L-citrulline biosynthetic process (1); beta-alanine biosynthetic process (1); carnosine biosynthetic process (1); amino acid salvage (2); D-serine biosynthetic process (1); erythrose 4-phosphate/phosphoenolpyruvate family amino acid biosynthetic process (1)
